Organism: Homo sapiens
Source: Harmonizome dataset HMDB Metabolites of Enzymes
Set type: metabolite
Association: protein-metabolite associations by manual literature curation
Measurement: association by literature curation

Genes (34):
APOA1, APOA4, APOA5, APOB, APOC3, APOE, CD36, CEL, CES1, CETP, CPT1A, CPT1B, CPT2, DGAT1, DGAT2, LIPA, LIPC, LIPE, LIPF, LIPG, LPL, MGLL, MOGAT1, MOGAT2, MOGAT3,
MTTP, P4HB, PLB1, PNLIP, PNLIPRP1, PNLIPRP2, PNPLA3, PNPLA4, SLC27A1

Gene set: TG(18:0/18:3(6Z,9Z,12Z)/18:2(9Z,12Z))
Link: http://www.hmdb.ca/metabolites/HMDB45112
